Set: SM(d18:1/18:1(11Z))
Species: Homo sapiens
Database: Harmonizome dataset HMDB Metabolites of Enzymes
Link: http://www.hmdb.ca/metabolites/HMDB12100
Set type: metabolite
Association: protein-metabolite associations by manual literature curation
Measurement: association by literature curation

Genes (48):
B3GALT5, B3GAT1, B3GNT5, CD1A, CD1B, CD1C, CD1D, CD1E, CPTP, ENPP7, GBA2, GBGT1, GLTP, GLTPD2, GM2A, GPAA1, LBP, NPC2, PIGA, PIGB, PIGC, PIGF, PIGG, PIGH, PIGK,
PIGL, PIGM, PIGN, PIGO, PIGP, PIGQ, PIGS, PIGT, PIGU, PIGV, PIGW, PIGX, PIGY, PIGZ, PLCD3, PLEKHA8, PLEKHA8P1, PSAP, SAMD8, SMPD1, SMPD2, SMPD3, SMPD4
